Gene list: SK-NEP-1
Species: Homo sapiens
Database: Harmonizome dataset COSMIC Cell Line Gene Mutation Profiles
Description: disease: Wilmstumor (kidney primary) (Cell Line Ontology, CLO_0009055)
Set type: cell line
Association: gene-cell line associations by mutation of gene in cell line
Measurement: gene mutation by data aggregation

Genes (180):
ABCA1 ABL1 ACACB ACSS2 ADAMTSL2 ADORA1 AGRP AJAP1 AK2 AKAP11 AKAP8 ALLC ANKRD13C ANKRD44 APBA1 ARL8B ARVCF ASXL2 ATXN2L BICD1 BSPRY CAMTA1 CCDC17 CD163L1 CDH26
CENPE CFAP46 CHD1L CHTF18 CLEC16A CNOT9 CNTN6 CPSF1 CR2 CRACR2A CRIPAK CRYBB3 CST11 CTAGE1 CTBP2 CUL9 CUX1 CX3CR1 DEUP1 DGCR8 DHX30 DSC3 ECPAS EEFSEC ELMOD3
EXPH5 FANCA FNBP1 FNDC8 FRK GAS6 GGT5 GPR107 GPR156 GPR176 GRIK2 GTF3C2 H1-5 HAS3 HMCN1 HTR2B IFNAR1 IGFN1 IL4I1 ILF3 IQCN ITGAV ITSN2 KIAA1671 KIF1A
KIR2DL1 KMT2A KRT24 LAMA5 LAMC2 LILRB5 LIN37 LRPPRC LRRC32 LRRK1 M6PR MASTL MBD1 MDM2 MTFR2 MTMR3 MTMR8 MUC12 MUC16 MUC3A MUC3B MUC4 MXRA5 MYO16 MYO19
MYORG NALCN NDUFA6 NEK10 NKIRAS2 NOC2L NPAS3 NPC1 NRP2 OBSCN OR1N2 OR4N4 OR6N2 PAXBP1 PCDHB5 PCGF6 PFN4 PHLDB1 PKD1L3 PLCH1 PLEKHN1 POLR1G POLR2A PPP2R1B PRG4
PRPF40B PRSS2 PTPA PTPRC PTPRF PXN RARS2 RCC2 RDX REV3L RIGI RNF10 RNF20 RPE RSPH3 RYR1 SBNO1 SEC63 SELENON SERF2 SLC22A14 SLC4A10 SMG1 SPAG1 SPEG
SPIC STK31 SVEP1 TAS2R46 TFIP11 THEMIS THSD7B TIMP4 TMEM143 TMEM183A TNFRSF4 TP53 TPTE2 TSC2 TTN UGDH VPS16 WDR44 WDR5B ZBBX ZC3H6 ZFHX4 ZNF418 ZNF532 ZNF544
ZNF592 ZNF672 ZNF749 ZNF780A ZZEF1
